# Abnormal Ovary Physiology MP:0003507

Organism: Mus musculus
Source: Enrichr library MGI Mammalian Phenotype Level 4 2024
Set type: genes associated with a phenotype
Resource: http://www.informatics.jax.org/

Genes (14):
Gnrh1, Nos3, Il33, Fshr, Bmi1, Gclm, Nr2c2, Grem2, Ahr, Nr1h3, Nfe2l2, Gata4, Efna5, Ghr
